Organism: Mus musculus
Source: miEAA, TransmiR Transcription factors precursor

microRNAs (35):
mmu-mir-101c, mmu-mir-103-1, mmu-mir-12179, mmu-mir-12195, mmu-mir-12197, mmu-mir-1271, mmu-mir-1893, mmu-mir-1902, mmu-mir-1b, mmu-mir-206, mmu-mir-3060, mmu-mir-3084-2, mmu-mir-344d-3, mmu-mir-3473b, mmu-mir-3535, mmu-mir-3969, mmu-mir-5627, mmu-mir-6371, mmu-mir-6374, mmu-mir-6900, mmu-mir-6905, mmu-mir-6921, mmu-mir-6922, mmu-mir-6928, mmu-mir-6947,
mmu-mir-698, mmu-mir-7019, mmu-mir-7047, mmu-mir-705, mmu-mir-7068, mmu-mir-7072, mmu-mir-7219, mmu-mir-761, mmu-mir-7674, mmu-mir-7a-1

microRNA set: Rai1
